cellular response to hormone stimulus
Mus musculus, Gene Ontology annotations

Any process that results in a change in state or activity of a cell (in terms of movement, secretion, enzyme production, gene expression, etc.) as a result of a hormone stimulus.

Identifier: GO:0032870
Parent terms: is a response to hormone; is a cellular response to chemical stimulus; is a cellular response to endogenous stimulus
Child terms with annotated genes: hormone-mediated signaling pathway (137); cellular response to leptin stimulus (19); cellular response to gonadotropin stimulus (25); cellular response to parathyroid hormone stimulus (7); cellular response to peptide hormone stimulus (297); cellular response to prostaglandin stimulus (22); cellular response to steroid hormone stimulus (151); cellular response to estrogen stimulus (47); cellular response to thyroid hormone stimulus (13)
Aspect: biological process
Further genes annotated only to more specific terms: 542
Evidence codes: IBA biological aspect of ancestor; IDA direct assay; IEA electronic annotation; IMP mutant phenotype; ISO sequence orthology

Genes annotated directly (7):
- Adra2a (adrenergic receptor, alpha 2a): involved in, IEA; ISO
- Cga (glycoprotein hormones, alpha subunit): acts upstream of or within, IMP PMID:12114718
- Inpp5k (inositol polyphosphate 5-phosphatase K): involved in, IDA (has input desmopressin) PMID:21938401; IEA
- Lncbate10 (brown adipose tissue enriched long noncoding RNA 10): involved in, IDA PMID:28763438
- Ncoa1 (nuclear receptor coactivator 1): involved in, IBA; ISO; IEA
- Stat5b (signal transducer and activator of transcription 5B): involved in, IEA; ISO
- Ucp1 (uncoupling protein 1 (mitochondrial, proton carrier)): involved in, IMP PMID:27027295; IEA

Genes annotated directly: involved in, IEA (16):
- Crhr1 (corticotropin releasing hormone receptor 1)
- Dusp1 (dual specificity phosphatase 1)
- Esr1 (estrogen receptor 1 (alpha))
- Esr2 (estrogen receptor 2 (beta))
- Fos (Fos proto-oncogene, AP-1 transcription factor subunit)
- Fosb (Fos B proto-oncogene, AP-1 transcription factor subunit)
- Hmgcs2 (3-hydroxy-3-methylglutaryl-Coenzyme A synthase 2)
- Igfbp2 (insulin-like growth factor binding protein 2)
- Lhcgr (luteinizing hormone/choriogonadotropin receptor)
- Nr3c2 (nuclear receptor subfamily 3, group C, member 2)
- Pparg (peroxisome proliferator activated receptor gamma)
- Rps6kb1 (ribosomal protein S6 kinase B1)
- Slit2 (slit guidance ligand 2)
- Slit3 (slit guidance ligand 3)
- Ucp2 (uncoupling protein 2 (mitochondrial, proton carrier))
- Ucp3 (uncoupling protein 3 (mitochondrial, proton carrier))

Genes annotated directly: involved in, ISO (4):
Ncf2, Ghr, Stat3, Socs2

Genes annotated directly: involved in, IBA (21):
Avpr1a Avpr1b Avpr2 Cckar Gnrhr Gpr150 Gpr22 Hcrtr1 Hcrtr2 Ncoa2 Ncoa3 Npffr1 Npffr2 Oxtr Prokr1 Prokr2 Qrfpr Qrfprl Ramp1 Ramp2 Ramp3
